CLPX
Homo sapiens, Harmonizome dataset Pathway Commons Protein-Protein Interactions

caseinolytic mitochondrial matrix peptidase chaperone subunit.  (NCBI Entrez Gene Database, 10845)

Link: http://www.ncbi.nlm.nih.gov/gene/10845
Set type: interacting protein
Association: protein-protein associations from low-throughput or high-throughput protein-protein interaction data
Measurement: association by data aggregation

Genes (928):
SCO2, SLC25A12, TNPO3, POLR2H, TMED2, UGGT2, SLC25A21, RPL15, COPS4, TOP1, PPP6R3, EIF4A1, PRKDC, COMT, SF3B2, ARFGEF2, MTIF2, UBE2C, LZTR1, HADHA, XPOT, DNAJB11, HNRNPCL1, RPLP1, RAD23A,
RPL26, SYNJ2BP, SET, ABHD12, STUB1, FBXO6, PSMB6, POP1, CCNC, GTF3C1, HM13, MRPL43, NDUFA9, PPP2R5E, NCLN, SCAMP3, COPG2, TIMMDC1, RUVBL1, FLAD1, CCDC47, NSUN4, IARS1, IMPDH2, TMED10,
PMPCB, AUP1, HSP90B1, DNM2, MAGED2, ATP5MK, KRT33A, CCT3, RRP12, TNS2, HNRNPD, PCCB, ERAL1, CIAO1, UBASH3B, EMD, PBDC1, TNKS, PARK7, SLC25A6, ST13, RPS16, MED25, FASTKD2, IPO7,
TUBGCP2, MAIP1, BABAM1, VAMP3, DDX28, RPL4, RPL36, RAB10, NOMO3, AFG3L2, WDR6, CDC42EP1, HIVEP2, FYB1, NOMO1, RAB7A, SACM1L, LAMP1, SCFD1, PABPC1, TARS2, RAB5B, ATP5MF, VAC14, SPTLC2,
ATP5PD, SEC31A, RUVBL2, TRAP1, CUL1, SF3B3, HUWE1, CDC34, RPS23, TFB2M, NUP205, CYB5R4, TIMM10, PNKD, DDX20, DAD1, MRPS5, TUBB3, STT3A, PYCR2, PHB1, NGRN, MLF2, MTA1, NDUFA5,
DNAJC7, GDPD1, TIMM21, PDHA1, GTF3C3, STAT1, RAI14, PPP2R1A, RBMX, PSMD6, PTCD3, MRPL17, MRPS31, ARFGEF1, COPB1, UBR4, SLC25A3, PRKAG1, HSPA4L, MRPL20, GMPS, CPT2, TUBB2B, DYNC1I2, HSPB1,
NUCLEOLIN, VIM, SEC61B, HDHD5, EPRS1, PSMC6, HSPD1, RPL10, CTTN, FAM162A, SPAG5, TFB1M, APC, RPL13, SLC39A7, TSC22D1, RPL5, TNPO2, RPLP2, RPS6, RAB11A, RPL27, CHCHD3, CD2AP, NME4,
MRPL58, PTPN1, MED29, DHX30, USP7, SLC25A11, RAD23B, SPTLC1, PUS1, GOLGA2, OGT, MED26, PGRMC1, SLC25A22, EIF3H, LARP1, PTOV1, MRPS18A, CLPP, GLUD1, MRPS18B, MAT2A, IGF2BP2, SERPINA12, GRB2,
RPS28, CLCC1, HADHB, GLDC, SFXN1, LYPLAL1, BABAM2, NLRX1, MRPL39, UQCRC1, ESYT2, MCCC2, MED9, UBC, PARS2, RPL3, MRPS11, UBE3C, EIF2S1, DNM3, AP2M1, GAB2, MRPL32, MOV10, NIPSNAP2,
CHCHD1, CCT6A, HLA-C, NAP1L1, ZFR, TIMM13, MRPL54, ATP5F1D, PCMT1, MTG1, DNAJA4, CYP51A1, MYO10, DYNC1LI1, SV2A, ACSL1, HSPBP1, CCDC124, MRPL38, TUBB4A, TSFM, TFG, RPUSD3, RAB8A, ACSL3,
TRAFD1, HNRNPR, MRPL27, CAPZA1, MAD2L1, TFAP4, GNAL, EEF2, MRPL41, MMS19, MICOS13, MRPL18, DYNC1LI2, RBBP7, UIMC1, AASDHPPT, ECPAS, S100A11, YWHAB, MRPS14, HSD17B10, PSMA4, WDR77, SLC1A5, VAPA,
MRPS9, RDH11, NDUFS8, TXN, MED4, LRRC59, HSP90AB1, FANCD2, MRPS6, FANCI, RANBP9, PPT1, PPP2CA, CYB5R3, PSIP1, MRPS35, IGF2BP3, M6PR, BSG, SSR4, HSPH1, ATP5PO, RAB4A, CCT5, MDN1,
ZRANB1, SLC25A10, NDUFS1, DNAJB1, TMED9, IPO8, NOP2, CDK19, SKP1, TRIM28, LONP1, GCN1, DDX3X, NOP56, ELOC, ATP1B3, CFL1, NDUFAF3, ASAP1, SARS2, MED8, VDAC1, MAN1B1, CIP2A, STOML2,
MRPL14, DDX39A, BRCC3, MED14, C3, SERPINB4, BCAP31, SLC25A5, PNPT1, GAB1, MRPS17, HNRNPH2, HNRNPAB, RAB5IF, TSLIG3B, HNRNPUL2, SEC22B, RPL12, RPS17, PIK3R1, SEC61A1, LCP2, PSMC5, HECTD1, TUBA1B,
YWHAG, RAB1B, SERBP1, VPS54, MRPS26, NDUFA13, SHC1, PRKN, TMEM109, BORA, GNB3, SUCLA2, GIGYF1, MRPL49, COX5A, SYNCRIP, TUBB4B, GPAT4, SF3B1, CAPRIN1, ATP5F1A, NOP58, CUL4B, ECI1, SLC16A1,
ACSL4, ACAD9, CLTC, TBCD, SSBP1, PLK1, RPL6, LPCAT1, PARP1, CALM1, HSPG2, ADRM1, FOXK1, AIFM1, CSTF1, CBL, ATR, MRPL4, THNSL1, MRPS27, MRPL1, MED13L, PELO, GANAB, PRDX2,
DNAJB12, PHGDH, HARS2, KRT79, PTPRA, NONO, RPL8, PIKFYVE, ATP2A2, MRPS24, SEC13, ATAD3A, DYNC1H1, CYB5B, HNRNPU, DDX17, GTF2I, SARNP, NCKIPSD, SRSF2, LMBR1, EEF1G, MRPS7, DHRS7B, MATR3,
PPP2CB, ME2, SLC2A1, MRPL48, AHCY, YWHAZ, UBXN1, DDOST, RNF2, MRM3, ARL8B, ROCK2, PPP2R5C, MRPS30, ESYT1, RSL1D1, TUBGCP3, SFPQ, MACC1, USP9X, GRSF1, HNRNPA2B1, SLC7A5, FBXW11, MED17,
UQCRFS1, RPS14, MRRF, MTX1, PCBP2, LMAN1, FARS2, TUBB, RPL18, MTRES1, RCN1, LMAN2, IQGAP2, OCIAD2, MED15, STAT3, CCT7, SUPV3L1, KLHDC2, AASS, H2BC7, SDF4, KDELR2, KARS1, PTPN11,
MRPL15, GCDH, TUBB6, MAGED1, TUBA1C, OSBPL8, THOC2, PRORP, GTPBP10, RPL17, ATAD3B, MYH9, POLR2A, PSMD3, GRPEL1, RCN2, FASTKD1, UBR5, KPNB1, PHB2, BAX, PSTPIP2, FASN, SLC25A13, TUBB2A,
MIMS1, FAR1, TWNK, MBD3, ETFA, VPS4A, HNRNPH1, MTHFD2, RAB14, RANBP1, MRPS25, DIS3, P4HA2, HNRNPM, GNPAT, SLC25A1, HSP90AA1, MRPL51, MED12, ALYREF, SRSF1, VAT1, MTDH, MRPL44, MICU1,
SNRPF, MRPL24, TIMM23, RPS13, NUP93, IRS4, TIMM50, NDUFS2, RPS2, ALG1, ACTB, HNRNPDL, ACADVL, ALDH18A1, CCDC85C, DDX39B, TUFM, BAG2, CEPT1, HNRNPA1, RPL23A, CERS1, DDB1, COXFA4, RPS3A,
HSPA6, ELOB, CHCHD6, PUSL1, NDUFS3, HNRNPF, ARL8A, TMPO, SMC4, ALDH3A2, BTRC, ARIH1, RARS2, PTBP1, TEFM, DAP3, SLIRP, SRP68, KIF5B, HIGD1A, SDHA, MARS1, MRPL46, CHD4, MRPL53,
PRKAR2A, SLC25A4, ALDH1B1, SNRPA, DNAJC11, GTF3C5, ACOT8, GID8, MRPL19, MMAB, RPLP0, MRPL13, CNOT1, ARF4, PRKACA, UQCRC2, ACLY, PDCD4, ALDH2, RPL22, VDAC2, UBE2S, AGPS, LETM1, MMUT,
HIVEP1, ACOT9, DDX6, SDF2L1, MED16, ARCN1, NRDC, KHDRBS1, PGRMC2, EPHX1, RTN4, RPL21, ATP2B4, OSGEP, PIK3R2, LRRK1, MRPS15, SLC25A33, FKBP8, RPL23, LRPPRC, XRCC5, MRPS23, EIF3I, MOGS,
POLR2B, MED13, KPNA2, COX4I1, RARS1, DHCR7, H1-10, AGK, RPN2, GADD45GIP1, RAB6A, CANX, DNAJA1, NUP210, HNF4A, COPB2, DPM1, METTL17, MED24, TM9SF4, MTPAP, TP53, RPS8, TOMM70, OXA1L,
MGME1, COX6C, MRPS21, SLC25A18, RCC1L, RPS9, RDH13, ABCB7, RAD50, ABRAXAS1, ZNF326, SHMT2, NIPSNAP1, RPS27, RPL24, MRPL12, MRPL22, ATAD1, SKAP2, MRPL9, GPT2, PCBP1, MRPS22, STT3B, TRMT10C,
TNPO1, ECH1, EIF3B, SPATA7, RPUSD4, SNRNP200, CSE1L, SMC3, POLDIP2, MTA2, CLPTM1, PSPC1, EEF1A1, TBC1D15, TRA2B, SLC3A2, KRT36, LAGE3, MON2, PRDX1, HYOU1, PCCA, GTF3C6, YME1L1, AKAP8L,
TCP1, MRPL37, TTI1, ATXN2L, ILF3, TRIP13, MRPL45, PTCD1, RAB5C, TMEM161A, PTGES2, MRPS16, KRTCAP2, ATXN10, TM9SF2, CAD, MRPL16, RFT1, HNRNPA0, ALDH1L2, IRAK1, IFIH1, POLRMT, NDUFAF4, FLNC,
EEF1A2, RFC3, HSPA5, HAX1, RPN1, SLC25A19, USP47, MED27, PMPCA, BTK, C1QBP, FDFT1, HNRNPUL1, HNRNPK, CHP1, AARS2, YBX1, ATP1A1, CDC25A, NDUFA8, CDIPT, MELK, NRF1, MED20, RPS18,
AURKB, RAB2A, SPAG17, VPS4B, RPS7, UFL1, WRNIP1, PRDX4, DNAJB5, MLLT11, MRPS34, ARAP1, MALSU1, PSMC2, ERP44, KEAP1, NDUFS7, HSD17B12, DHX9, UNC45A, RPSA, HACD3, SCCPDH, RANGAP1, LARS1,
RALY, PPP2R1B, CDK1, SLC37A4, RPL31, FBL, STAT2, TMEM205, MRPL47, DARS2, TECR, FAM186B, HBD, MRPL55, NSDHL, RAB21, PTRH2, SSR1, TFAM, CLN6, VDAC3, USP37, PCYOX1, HSPA4, HSPA8,
SRP72, SFXN4, C10orf90, PSMD2, RPL7, SSB, MRM1, MRPL2, DBT, ZMPSTE24, LRRC47, TMX1, RBFA, RPS4X, RPL19, ERLIN2, ASPH, ISCA1, DNAJA2, SNRPD2, DDX21, FOXK2, DDX3Y, DNAJA3, COX17,
MRPS28, TOMM22, COPA, EEF1A1P5, OAT, XRCC6, GPRASP2, NOA1, MRPL10, ABRAXAS2, YWHAE, EEF1B2, HSPA9, CCT4, TTC1, SYNGR1, HK1, APMAP, PRDX5, MRPL3, BZW1, ATP5PF, RPL29, SNRPB2, AP1G1,
MCAT, TAGLN2, MCM2, MRPL21, ZNG1F, COQ8A, PI4KA, PGAM5, LARP7, ATP5F1C, MRPL11, YWHAQ, PRPF8, TFRC, PDK3, NDUFV1, TOR1AIP1, MRPL40, HEATR1, RPL14, STIP1, PCNA, DKC1, LDHB, ATP5MG,
DNAJB6, VARS2, FUS, H1-3, MCU, CDC25B, FAM120A, RPL35, SRPRB, SEC16A, SSR3, SUN2, VCP, XPO1, DDX5, SMC1A, MED23, TMEM33, GATAD2A, MRPL28, ATP5F1B, FAF2, PPP6C, IGF2BP1, SEC24C,
RBBP4, IMMT, TRUB2, ATP5PB, PTP4A3, CLPB, RHBDD2, MRPS2, B3GNT1, QARS, NUDC, MRPS10, DHRS7, CCT2, PSMD12, HSPA1B, RPL7A, MRPL50, TMLHE, TUBA1A, NSF, YBX3, CLTA, XPO5, DLD,
YARS2, DARS1, DDX4
